SOX3 (Homo sapiens): relations recorded in MSigDB transcription factor motif sets

SOX3 has its expression controlled by FOXJ1; FOXN1; FOXO4; GTF2A1; GTF2A2; HNF1A; MIF; POU2F1; POU3F2; REL; RELA; RFX1; SPZ1; TCF3; ZEB1.